# Simple Syndactyly Of Fingers - First Web

Organism: Homo sapiens
Source: Harmonizome dataset DisGeNET Gene-Disease Associations
Set type: disease
Association: gene-disease associations curated from genetic association studies
Measurement: genetic association by data aggregation from genome-wide association and other genetic association studies

Genes (9):
FGF10, FGFR2, FGFR3, GPC3, GPC4, LRP4, PITX1, SOST, WDPCP

Link: https://www.disgenet.org/browser/0/1/0/C0432055
